Organism: Mus musculus
Source: miEAA, NPInter precursor

microRNAs (1):
mmu-mir-214

microRNA set: NONMMUG039513
